Apoptosis drivers, FerrDb: gene and evidence
Organism: Homo sapiens
Each line gives the evidence, then the gene.

GOBP: positive regulation of apoptotic process [CAPN2 promotes Apoptosis; go] -> CAPN2
GOBP: positive regulation of apoptotic process [IL10 promotes Apoptosis; go] -> IL10
GOBP: positive regulation of apoptotic process [CLU promotes Apoptosis; go] -> CLU
GOBP: positive regulation of apoptotic process [BOK promotes Apoptosis; go] -> BOK
GOBP: positive regulation of apoptotic process [E2F1 promotes Apoptosis; go] -> E2F1
GOBP: positive regulation of apoptotic process [TPD52L1 promotes Apoptosis; go] -> TPD52L1
GOBP: positive regulation of apoptotic process [TNFRSF1B promotes Apoptosis; go] -> TNFRSF1B
GOBP: positive regulation of apoptotic process [SEPTIN4 promotes Apoptosis; go] -> SEPTIN4
GOBP: positive regulation of apoptotic process [DUSP6 promotes Apoptosis; go] -> DUSP6
GOBP: positive regulation of apoptotic process [JUN promotes Apoptosis; go] -> JUN
GOBP: positive regulation of apoptotic process [DAPK3 promotes Apoptosis; go] -> DAPK3
GOBP: positive regulation of apoptotic process [ADORA2A promotes Apoptosis; go] -> ADORA2A
GOBP: positive regulation of apoptotic process [SAV1 promotes Apoptosis; go] -> SAV1
GOBP: positive regulation of apoptotic process [MAGED1 promotes Apoptosis; go] -> MAGED1
GOBP: positive regulation of apoptotic process [NTSR1 promotes Apoptosis; go] -> NTSR1
GOBP: positive regulation of apoptotic process [NOTCH2 promotes Apoptosis; go] -> NOTCH2
GOBP: positive regulation of apoptotic process [OMA1 promotes Apoptosis; go] -> OMA1
GOBP: positive regulation of apoptotic process [MTCH2 promotes Apoptosis; go] -> MTCH2
GOBP: positive regulation of apoptotic process [AKR1C3 promotes Apoptosis; go] -> AKR1C3
GOBP: positive regulation of apoptotic process [FBH1 promotes Apoptosis; go] -> FBH1
GOBP: positive regulation of apoptotic process [C3orf38 promotes Apoptosis; go] -> C3orf38
GOBP: positive regulation of apoptotic process [BCL2 promotes Apoptosis; go] -> BCL2
GOBP: positive regulation of apoptotic process [GCH1 promotes Apoptosis; go] -> GCH1
GOBP: positive regulation of apoptotic process [MYBL2 promotes Apoptosis; go] -> MYBL2
GOBP: positive regulation of apoptotic process [MYB promotes Apoptosis; go] -> MYB
